Organism: Homo sapiens
Source: Enrichr library Azimuth 2023
Set type: marker genes of a cell type
Resource: https://azimuth.hubmapconsortium.org/

Genes (9):
CCDC68, CNTNAP5, COBLL1, LINGO2, LRRC4C, NTNG1, PTPRZ1, RORB, VIPR2

Gene list: Motor Cortex-cluster-RORB+ CCDC68+ Layer 2-3 Glutamatergic Neuron
